Organism: Xenopus tropicalis
Source: Gene Ontology annotations
Aspect: molecular function
Evidence codes: IBA biological aspect of ancestor

Genes annotated directly (3):
- ucp1 (uncoupling protein 1): enables, IBA
- ucp2 (uncoupling protein 2 (mitochondrial, proton carrier)): enables, IBA
- ucp3 (uncoupling protein 3 (mitochondrial, proton carrier)): enables, IBA

GO term: oxidative phosphorylation uncoupler activity
Enables the transfer of protons from mitochondrial intermembrane space into mitochondrial matrix, dissipating the proton gradient across the mitochondrial inner membrane established by the electron transport chain during the oxidative phosphorylation (proton leak). Proton leak uncouples the processes of electron transport/proton generation and ATP synthesis.
Identifier: GO:0017077
Parent terms: is a transmembrane transporter activity
